pharyngeal nervous system
Caenorhabditis elegans, Alliance of Genome Resources curated wild-type expression

The pharyngeal nervous system is composed of 20 pharyngeal neurons which lie completely within the pharynx.

Identifier: WBbt:0005440
Parent terms: is a Organ system; part of pharynx; part of nervous system
Child terms with annotated genes: pharyngeal neuron (347); pharyngeal nerve (2)
Further genes annotated only to more specific terms: 346

Genes expressed here (3):
- mgl-1 (G-protein coupled receptors family 3 profile domain-containing protein;putative metabotropic glutamate receptor mgl-1): (Nematoda Life Stage, in situ reporter) PMID:30417267
- mgl-2 (G-protein coupled receptors family 3 profile domain-containing protein): (Nematoda Life Stage, in situ reporter) PMID:25869139
- ptp-1 (Tyrosine-protein phosphatase 1): (Nematoda Life Stage, in situ reporter) PMID:30417267
